microRNA set: desmosome disassembly (GO:0035921)
Species: Mus musculus
Database: miEAA, GO Annotations indirect mature

microRNAs (5):
mmu-miR-466k, mmu-miR-466i-5p, mmu-miR-466l-5p, mmu-miR-134-5p, mmu-miR-466d-5p
